Disease: nail-patella syndrome
Species: Homo sapiens
Database: Rat Genome Database disease ontology annotations
Description: A syndrome characterized by nail dysplasia and absent or hypoplastic patellae that has material basis in heterozygous mutation in the LMX1B gene on chromosome 9q33.3.
Identifier: DOID:9467
Synonyms: Fong disease; hereditary onychoostedysplasia; Hereditary Onycho-Osteodysplasia; Hereditary Osteo-Onychodysplasia; iliac horn syndrome; NPS
Parent terms: is a autosomal dominant disease; is a syndrome; is a arthropathy; is a nail disease; is a Multiple Abnormalities
Child terms with annotated genes: Salcedo Syndrome (1)
Evidence codes: EXP inferred from experiment; IAGP association of genotype and phenotype; ISS sequence or structural similarity

Genes annotated directly (2):
- LMX1B (LIM homeobox transcription factor 1 beta): EXP from CTD PMID:19147669; IAGP from ClinVar; IAGP from OMIM; 13 more
- LDB1 (LIM domain binding 1): ISS from MouseDO
